Haemoglobin concentration 30020 raw
Homo sapiens, Enrichr library UK Biobank GWAS v1

Set type: genes mapped to variants associated with a trait
Resource: https://www.ukbiobank.ac.uk/tag/gwas/

Genes (459):
CTCFL, MAPK10, PRKAR1B, PRKAG2, ZEB2, NFIB, RNF222, PDE8B, GAS6, KCNAB3, DCHS1, LEPR, ANAPC1, SCAPER, CHURC1-FNTB, ZNF106, NPRL3, POLE3, RPH3A, DPEP1, TRIB2, ZBTB40, TFCP2L1, PDE7B, KLHL20,
HPR, SSH2, PTGER4, AZGP1, TTC28, ENG, TBX3, ZNF12, HTR4, ABHD12, CXCL12, ZBTB10, KLHL29, NFAT5, PROX1, TTBK2, DDX17, ZSCAN31, ARHGAP10, MAST2, ESR2, ATP5PO, FGD5, GMPR, SHLD2,
RNF43, POU2AF3, HFE, RUNX1, CYP2C18, SOX6, IER3, DUSP9, LRMDA, TESK2, STARD9, GDF2, TRIM27, IRAG1, MAFB, TDRD12, TDRD15, GON4L, ADRA1B, RPRML, H4C11, CCER1, SBF2, RIPOR3, GYS2,
MEF2A, CHD3, PRKCE, FADS2, ASXL2, EGLN1, H2BC13, MECOM, KLF8, SPG11, OR2J3, PHGDH, SUSD1, TTLL4, RGS14, HIVEP2, EXD3, BCL2L13, MOGAT2, FMN1, TCF21, SMOX, HOXB7, FAT1, BCAS3,
FBRSL1, MTERF1, HSPA6, CTDSPL, MST1, POLR1C, CFAP74, CUX2, DOT1L, GAL3ST4, TMPRSS6, MAP4K5, ARHGAP27, DCDC1, SFTPA1, RBMS3, NAT16, DGKB, HOXD11, LUZP1, SLC39A8, HNF4G, H2BC11, UBE3C, ERFE,
MPPED2, MIDEAS, SLC12A2, IFT81, ATP2A2, ARHGEF3, ZFP36L1, PLAC9, KCNN4, UGT8, ZC3HC1, HEXA, ZC3H4, VCF2, SRSF4, CRHR1, SH2B3, FAM222B, H1-7, SURF6, PTPRC, PTPN14, PHF6, IL33, CA8,
CHST12, TP53BP1, QKI, CACNA1C, GLIS3, RREB1, TCF7L2, DNM3, IMMP1L, PTBP1, ANK1, ZXDA, BABAM2, DHRS3, MEIS1, OSMR, HLA-A, TBX6, NUP160, CCNB3, MRPL33, CD36, NT5DC2, CEBPA, PGM2L1,
PFKM, TUBD1, TM6SF2, MEF2C, KBTBD8, PIK3R3, ZFHX3, GPATCH2, ULK4, PDE10A, ZGPAT, ACSBG1, LMAN1L, L3MBTL3, ASGR1, COX6A1P2, ARID1B, SLC20A2, SPPL2A, CLCNKB, LRRC37A2, USP48, ZSCAN25, AK1, PRKDC,
HLA-G, CRLF3, PPP2R5A, CSH2, ARID2, ZNF462, XXYLT1, ZYG11A, AUNIP, POMP, EPB41L5, ING5, TBK1, ITPR3, PKN2, EYA4, MAPT, NMT1, UNCX, ZNRF3, AMOT, KIF1B, KLF6, TNPO1, PLA2R1,
IRS1, ABCC6, SMAD7, ILDR1, PRMT2IP, HBS1L, GALNT2, LINC02912, ZBTB38, TSPAN32, TRAFD1, PRR12, CYP21A2, FOXD2, PAX8, CCDC27, PPARG, GPRC5A, TET1, ADH1B, YPEL2, KCTD6, PNPLA3, AKAP13, LRRD1,
TCIM, PXK, PCK1, PLCD4, VMP1, RSPO3, AKR1C4, FUT8, SPIN3, NRG4, ESRRG, SLC7A6, ITGA1, GSTA1, FAM9B, SLC7A5, MYH9, HAS2, FOXF1, FADS1, IRAG2, DDA1, DNAJA4, SLC12A7, EMX2,
ABCA9, TMC6, ASGR2, MRPL14, HNF4A, TRPS1, CARMIL1, DLG4, SNCAIP, MTMR3, STIM1, ATXN2, TNS1, ZFP36L2, TFRC, CBX7, CITED2, CCND2, PTPN2, KLF7, ARK2N, CCNE2, NSF, ABCA6, TUBB1,
RGS3, FLVCR1, PIEZO1, ACO1, MFAP2, VAMP3, KIT, EGLN2, BACH1, PITPNB, SOX5, RPP21, RANBP10, VPS39, AFF1, MYO9A, HLA-DQA1, DLEU7, PFKL, SAE1, PLPP3, USP3, FRMD4A, ZNF184, NRIP1,
PIAS1, ARHGEF40, PRL, ATP2B4, CTBP2, FCGR3A, AKR1A1, MYPOP, TIE1, SPATA33, RICTOR, SRRM1, TRIM58, MBNL1, DARS2, DENND4A, TNFSF10, ERG, OR12D3, DNAH2, WNT7B, PAGE3, GSTA5, SLX4IP, HLA-B,
GCGR, SPI1, BMAL1, RRAGB, ZRANB1, LIPC, SHROOM3, SIM1, HDDC2, FGF5, KANSL2, UBR1, MYL2, ARL17B, HK1, CHAC2, LARP1, BCLAF3, SALL1, FCGR2C, TNK2, FRMD5, UBE2E2, AOPEP, VLDLR,
EDN1, TOX2, AHCYL2, EOLA1, GJA5, PDE8A, RBFOX1, SLC9A7, ZMIZ2, PDLIM1, LINC01118, SPRY1, SIN3A, PTPN1, NDUFAF6, IRX6, ATP8B1, EEF1A1, STARD13, MPRIP, SP1, SLC14A2, NHERF2, BICC1, RORA,
RAI14, CLDN14, CENPW, MAP1A, DENND2B, HECTD4, DAZAP1, HLA-C, FBXL20, EXOC3L2, SMIM1, PPARGC1A, COBLL1, MFSD2A, RIPOR2, EOLA2, BSN, FAAH2, NFE2L1, ANKRD9, NOSIP, CACNA2D1, FOXR2, TRMT61B, HMGA1,
GMDS, PUM1, GPATCH2L, EXOC3, WWOX, HNF1A, EIF3J, LINGO1, CYSLTR2, ZNF507, PSD4, EGLN3, MITF, OBP2B, MTX1, KLHL8, ATP5MG, METRNL, RYBP, KCNK5, PSMG1, ABCF2, DPF3, KCNA4, A4GALT,
SLC7A9, ATP5MF-PTCD1, RALGAPA1, NREP, POP7, SLC25A37, SLC44A4, GATA5, BCL11B
